Organism: Drosophila melanogaster
Source: Gene Ontology annotations
Aspect: molecular function
Evidence codes: ISS sequence or structural similarity

Genes annotated directly: enables, ISS (8):
Antdh, CG10962, CG3301, CG40485, CG40486, CG8757, CG9150, CG9360

GO term: 17-beta-hydroxysteroid dehydrogenase (NADP+) activity
Catalysis of the reaction: a 17-beta-hydroxysteroid + NADP+ = a 17-oxosteroid + NADPH + H+.
Identifier: GO:0072582
Parent terms: is a steroid dehydrogenase activity, acting on the CH-OH group of donors, NAD or NADP as acceptor
